Curated Gene Ontology annotations of one organism
Evidence codes: ISS sequence or structural similarity

cytoplasm (cellular component, GO:0005737)
- sdhE (FAD assembly factor SdhE): located in, ISS

DNA binding (molecular function, GO:0003677)
- clp (CRP-like protein Clp): enables, ISS

DNA-binding transcription factor activity (molecular function, GO:0003700)
- clp: enables, ISS

L-tryptophan 2,3-dioxygenase activity (molecular function, GO:0004833)
- kynA (Tryptophan 2,3-dioxygenase): enables, ISS

cyclic-di-GMP binding (molecular function, GO:0035438)
- clp: enables, ISS

heme binding (molecular function, GO:0020037)
- kynA: enables, ISS

protein dimerization activity (molecular function, GO:0046983)
- clp: enables, ISS

protein homodimerization activity (molecular function, GO:0042803)
- hemF (Oxygen-dependent coproporphyrinogen-III oxidase): enables, ISS

transaldolase activity (molecular function, GO:0004801)
- tal (Transaldolase): enables, ISS

regulation of DNA-templated transcription (biological process, GO:0006355)
- clp: involved in, ISS

Organism: Xanthomonas oryzae pv. oryzae KACC 10331
